microRNA set: plasma membrane (GO:0005886)
Species: Mus musculus
Database: miEAA, GO Annotations indirect mature

microRNAs (724):
mmu-miR-455-5p, mmu-miR-673-3p, mmu-miR-3081-3p, mmu-miR-466q, mmu-miR-467e-5p, mmu-miR-5106, mmu-miR-5130, mmu-miR-471-3p, mmu-miR-199b-3p, mmu-miR-1199-5p, mmu-miR-1a-3p, mmu-miR-654-5p, mmu-miR-5108, mmu-miR-466m-5p, mmu-miR-203-3p, mmu-miR-669k-3p, mmu-miR-26a-5p, mmu-miR-744-5p, mmu-miR-297c-5p, mmu-miR-376c-3p, mmu-miR-125a-5p, mmu-miR-450b-3p, mmu-miR-5121, mmu-miR-496a-3p, mmu-miR-7a-2-3p,
mmu-miR-3091-5p, mmu-miR-16-1-3p, mmu-miR-3961, mmu-miR-5099, mmu-miR-669n, mmu-miR-106b-5p, mmu-miR-1306-5p, mmu-miR-196b-5p, mmu-miR-1966-5p, mmu-miR-669p-5p, mmu-miR-294-3p, mmu-miR-712-5p, mmu-miR-3970, mmu-miR-466d-3p, mmu-miR-654-3p, mmu-miR-669h-3p, mmu-miR-3090-3p, mmu-miR-3110-3p, mmu-miR-1906, mmu-miR-92a-2-5p, mmu-miR-1961, mmu-miR-17-3p, mmu-miR-181a-5p, mmu-miR-29b-3p, mmu-miR-148b-3p,
mmu-miR-717, mmu-miR-5104, mmu-miR-1952, mmu-miR-1955-3p, mmu-miR-10a-5p, mmu-miR-3471, mmu-miR-3098-3p, mmu-miR-17-5p, mmu-miR-3093-3p, mmu-miR-697, mmu-miR-466l-3p, mmu-miR-375-3p, mmu-miR-370-3p, mmu-miR-1894-3p, mmu-miR-15b-5p, mmu-miR-199a-5p, mmu-miR-181c-5p, mmu-miR-1970, mmu-miR-222-3p, mmu-miR-339-5p, mmu-miR-669h-5p, mmu-miR-200b-3p, mmu-miR-326-3p, mmu-miR-5134-5p, mmu-miR-148a-3p,
mmu-miR-125b-5p, mmu-miR-7663-3p, mmu-miR-877-3p, mmu-miR-466o-3p, mmu-miR-1264-5p, mmu-miR-297a-5p, mmu-miR-694, mmu-miR-701-5p, mmu-miR-344e-3p, mmu-miR-324-3p, mmu-miR-34c-5p, mmu-miR-5124a, mmu-miR-1224-5p, mmu-miR-1b-5p, mmu-miR-1933-3p, mmu-miR-665-3p, mmu-miR-1953, mmu-miR-691, mmu-miR-3069-3p, mmu-miR-682, mmu-miR-1956, mmu-miR-323-5p, mmu-miR-3066-5p, mmu-miR-103-3p, mmu-miR-346-3p,
mmu-miR-762, mmu-miR-875-3p, mmu-miR-1967, mmu-miR-485-5p, mmu-miR-466b-5p, mmu-miR-151-3p, mmu-miR-145a-5p, mmu-miR-1896, mmu-miR-5101, mmu-miR-1898, mmu-miR-202-3p, mmu-miR-3060-3p, mmu-miR-546, mmu-miR-543-3p, mmu-miR-344g-5p, mmu-miR-669o-5p, mmu-miR-184-3p, mmu-miR-350-3p, mmu-miR-7234-5p, mmu-miR-125b-2-3p, mmu-miR-574-3p, mmu-miR-290a-3p, mmu-miR-3075-5p, mmu-let-7d-5p, mmu-miR-1187,
mmu-miR-465a-5p, mmu-miR-672-3p, mmu-miR-140-5p, mmu-miR-340-5p, mmu-miR-465c-3p, mmu-miR-190a-5p, mmu-miR-676-3p, mmu-miR-1195, mmu-miR-1251-5p, mmu-miR-7b-5p, mmu-miR-3076-5p, mmu-miR-31-5p, mmu-miR-883a-5p, mmu-miR-149-5p, mmu-miR-124-5p, mmu-miR-3071-5p, mmu-miR-5112, mmu-miR-1949, mmu-miR-466i-3p, mmu-miR-764-3p, mmu-miR-1905, mmu-miR-431-5p, mmu-miR-574-5p, mmu-miR-3105-3p, mmu-miR-743b-3p,
mmu-miR-1912-3p, mmu-miR-1907, mmu-miR-1954, mmu-miR-290a-5p, mmu-miR-23b-5p, mmu-miR-1941-3p, mmu-miR-205-5p, mmu-miR-449b, mmu-miR-141-5p, mmu-miR-465a-3p, mmu-miR-2139, mmu-miR-8103, mmu-miR-1947-5p, mmu-miR-466o-5p, mmu-miR-466k, mmu-miR-710, mmu-miR-324-5p, mmu-miR-5126, mmu-miR-3077-3p, mmu-miR-882, mmu-miR-669f-3p, mmu-miR-539-3p, mmu-miR-3089-3p, mmu-miR-2183, mmu-miR-216b-5p,
mmu-miR-742-3p, mmu-miR-136-5p, mmu-miR-582-3p, mmu-miR-1981-5p, mmu-miR-1938, mmu-miR-7023-3p, mmu-miR-3098-5p, mmu-miR-384-3p, mmu-miR-743b-5p, mmu-miR-470-5p, mmu-miR-335-3p, mmu-miR-2136, mmu-miR-5107-5p, mmu-miR-362-3p, mmu-miR-8114, mmu-miR-3057-5p, mmu-miR-3472, mmu-miR-452-3p, mmu-miR-186-5p, mmu-miR-669m-5p, mmu-miR-8118, mmu-miR-466a-5p, mmu-miR-291b-5p, mmu-miR-497a-5p, mmu-miR-672-5p,
mmu-miR-3572-3p, mmu-miR-362-5p, mmu-miR-134-5p, mmu-miR-142a-3p, mmu-miR-1983, mmu-miR-763, mmu-miR-135a-5p, mmu-miR-7214-5p, mmu-miR-5129-5p, mmu-miR-129-2-3p, mmu-miR-1894-5p, mmu-miR-698-3p, mmu-miR-501-5p, mmu-miR-27b-3p, mmu-miR-449a-5p, mmu-miR-1193-5p, mmu-miR-673-5p, mmu-miR-7018-3p, mmu-miR-503-3p, mmu-miR-379-5p, mmu-miR-20a-5p, mmu-miR-343, mmu-miR-669d-5p, mmu-miR-693-3p, mmu-miR-532-5p,
mmu-miR-194-5p, mmu-miR-3103-3p, mmu-miR-500-3p, mmu-miR-693-5p, mmu-miR-3073a-3p, mmu-let-7b-5p, mmu-miR-466h-3p, mmu-miR-345-3p, mmu-miR-3091-3p, mmu-miR-7013-3p, mmu-miR-1903, mmu-miR-486b-5p, mmu-miR-3473b, mmu-miR-883a-3p, mmu-miR-669a-3-3p, mmu-miR-764-5p, mmu-miR-466e-5p, mmu-miR-568, mmu-miR-3076-3p, mmu-miR-3965, mmu-miR-351-5p, mmu-miR-34a-5p, mmu-miR-212-5p, mmu-miR-151-5p, mmu-miR-551b-3p,
mmu-miR-34b-3p, mmu-miR-338-3p, mmu-miR-599, mmu-miR-3099-3p, mmu-miR-298-5p, mmu-miR-466n-3p, mmu-miR-10b-5p, mmu-miR-713, mmu-miR-3097-5p, mmu-miR-669m-3p, mmu-miR-1839-5p, mmu-miR-410-3p, mmu-miR-467a-5p, mmu-miR-200c-3p, mmu-miR-466j, mmu-miR-127-3p, mmu-miR-7a-5p, mmu-miR-467g, mmu-miR-3971, mmu-miR-3092-3p, mmu-miR-26b-5p, mmu-miR-1955-5p, mmu-miR-741-3p, mmu-miR-449c-5p, mmu-miR-329-3p,
mmu-miR-3087-3p, mmu-miR-21a-3p, mmu-miR-3070-3p, mmu-miR-29c-3p, mmu-miR-453, mmu-miR-106a-5p, mmu-miR-705, mmu-miR-1948-3p, mmu-miR-22-3p, mmu-miR-147-3p, mmu-miR-221-3p, mmu-miR-28b, mmu-miR-299a-3p, mmu-miR-491-5p, mmu-miR-409-3p, mmu-miR-467h, mmu-miR-466f-5p, mmu-miR-211-5p, mmu-miR-466l-5p, mmu-miR-3057-3p, mmu-miR-488-3p, mmu-miR-5046, mmu-miR-212-3p, mmu-miR-1960, mmu-miR-683,
mmu-miR-203-5p, mmu-miR-690, mmu-miR-181d-5p, mmu-miR-509-5p, mmu-miR-3100-3p, mmu-miR-363-5p, mmu-miR-669g, mmu-miR-344c-3p, mmu-miR-374b-5p, mmu-miR-381-3p, mmu-miR-182-3p, mmu-miR-182-5p, mmu-miR-686, mmu-miR-3470a, mmu-miR-18a-5p, mmu-miR-3964, mmu-miR-3113-5p, mmu-miR-448-3p, mmu-miR-1946b, mmu-miR-668-3p, mmu-miR-183-5p, mmu-miR-33-3p, mmu-miR-669i, mmu-miR-466b-3p, mmu-miR-465c-5p,
mmu-miR-493-3p, mmu-miR-761, mmu-miR-339-3p, mmu-miR-210-3p, mmu-miR-7008-3p, mmu-miR-98-5p, mmu-miR-582-5p, mmu-miR-201-5p, mmu-miR-671-5p, mmu-miR-3073a-5p, mmu-miR-3070-2-3p, mmu-miR-3082-3p, mmu-miR-181b-1-3p, mmu-miR-3110-5p, mmu-miR-200a-3p, mmu-miR-1971, mmu-miR-1188-5p, mmu-miR-3068-5p, mmu-miR-369-3p, mmu-miR-674-5p, mmu-miR-1843b-5p, mmu-let-7c-5p, mmu-miR-3058-5p, mmu-miR-684, mmu-miR-1b-3p,
mmu-miR-30a-5p, mmu-miR-378a-3p, mmu-miR-759, mmu-miR-377-3p, mmu-miR-1969, mmu-miR-204-5p, mmu-miR-1950, mmu-miR-291a-5p, mmu-miR-292a-3p, mmu-miR-93-5p, mmu-miR-425-5p, mmu-miR-466d-5p, mmu-miR-448-5p, mmu-miR-714, mmu-miR-3112-5p, mmu-miR-540-5p, mmu-miR-188-3p, mmu-miR-30c-5p, mmu-miR-679-3p, mmu-miR-5119, mmu-miR-709, mmu-miR-101a-3p, mmu-miR-409-5p, mmu-miR-101b-3p, mmu-miR-3079-5p,
mmu-miR-99b-5p, mmu-miR-92b-3p, mmu-miR-1193-3p, mmu-miR-5098, mmu-miR-1943-5p, mmu-miR-876-3p, mmu-miR-3065-5p, mmu-miR-1298-5p, mmu-miR-3082-5p, mmu-miR-680, mmu-miR-142a-5p, mmu-miR-875-5p, mmu-miR-503-5p, mmu-miR-3473a, mmu-miR-3100-5p, mmu-miR-7212-3p, mmu-miR-7056-5p, mmu-miR-1843a-5p, mmu-miR-700-3p, mmu-miR-3474, mmu-miR-3102-5p, mmu-miR-687, mmu-miR-346-5p, mmu-miR-29a-3p, mmu-miR-3064-3p,
mmu-miR-3470b, mmu-miR-3064-5p, mmu-miR-1933-5p, mmu-miR-137-3p, mmu-let-7a-5p, mmu-miR-125a-3p, mmu-miR-28a-5p, mmu-miR-5123, mmu-miR-590-3p, mmu-miR-150-5p, mmu-miR-1964-3p, mmu-miR-146a-3p, mmu-miR-451a, mmu-miR-3960, mmu-miR-7229-3p, mmu-miR-878-5p, mmu-miR-463-3p, mmu-miR-692, mmu-miR-876-5p, mmu-miR-3095-5p, mmu-miR-488-5p, mmu-miR-466p-3p, mmu-miR-130a-3p, mmu-miR-696, mmu-miR-411-5p,
mmu-miR-669b-5p, mmu-miR-146a-5p, mmu-miR-378b, mmu-miR-206-3p, mmu-miR-296-3p, mmu-miR-669c-5p, mmu-miR-3086-3p, mmu-miR-384-5p, mmu-miR-2861, mmu-miR-466f, mmu-miR-3074-2-3p, mmu-miR-3089-5p, mmu-miR-325-3p, mmu-miR-292a-5p, mmu-miR-143-3p, mmu-miR-695, mmu-miR-328-3p, mmu-miR-1927, mmu-miR-322-5p, mmu-miR-1904, mmu-miR-302d-3p, mmu-miR-7a-1-3p, mmu-miR-193a-3p, mmu-miR-193b-3p, mmu-miR-484,
mmu-let-7i-5p, mmu-miR-15a-5p, mmu-miR-1194, mmu-miR-1264-3p, mmu-miR-6920-5p, mmu-miR-365-3p, mmu-miR-139-3p, mmu-miR-331-3p, mmu-miR-1929-5p, mmu-miR-138-5p, mmu-miR-3072-3p, mmu-miR-501-3p, mmu-miR-1946a, mmu-miR-196a-5p, mmu-miR-703, mmu-miR-1912-5p, mmu-miR-3104-5p, mmu-miR-3088-3p, mmu-miR-1892, mmu-miR-5135, mmu-miR-126a-5p, mmu-miR-5127, mmu-miR-3097-3p, mmu-miR-5120, mmu-miR-5128,
mmu-miR-702-3p, mmu-miR-125b-1-3p, mmu-miR-20b-5p, mmu-miR-363-3p, mmu-miR-872-5p, mmu-miR-302a-3p, mmu-miR-544-5p, mmu-miR-143-5p, mmu-miR-1197-3p, mmu-miR-871-5p, mmu-miR-669l-5p, mmu-miR-342-5p, mmu-miR-5113, mmu-miR-3069-5p, mmu-miR-302c-3p, mmu-miR-153-3p, mmu-miR-5114, mmu-miR-465b-3p, mmu-miR-466c-3p, mmu-miR-1934-5p, mmu-miR-1958, mmu-miR-466p-5p, mmu-miR-433-3p, mmu-let-7e-5p, mmu-miR-873a-5p,
mmu-miR-185-5p, mmu-miR-721, mmu-miR-3969, mmu-miR-21a-5p, mmu-miR-466i-5p, mmu-miR-6973a-3p, mmu-miR-1962, mmu-miR-3094-5p, mmu-miR-340-3p, mmu-miR-490-3p, mmu-miR-494-3p, mmu-miR-669c-3p, mmu-miR-291a-3p, mmu-miR-544-3p, mmu-miR-6902-3p, mmu-miR-124-3p, mmu-miR-200c-5p, mmu-miR-6420, mmu-miR-669a-3p, mmu-miR-105, mmu-miR-6908-3p, mmu-miR-101c, mmu-miR-342-3p, mmu-miR-466c-5p, mmu-miR-28c,
mmu-miR-301a-3p, mmu-miR-19a-3p, mmu-miR-139-5p, mmu-miR-541-5p, mmu-miR-224-5p, mmu-miR-96-5p, mmu-miR-5110, mmu-miR-219a-5p, mmu-miR-344-3p, mmu-miR-217-5p, mmu-miR-466h-5p, mmu-miR-1192, mmu-miR-16-5p, mmu-miR-1942, mmu-miR-434-3p, mmu-miR-199a-3p, mmu-miR-423-5p, mmu-miR-25-3p, mmu-miR-881-3p, mmu-miR-338-5p, mmu-miR-532-3p, mmu-miR-382-5p, mmu-miR-883b-3p, mmu-miR-296-5p, mmu-miR-34b-5p,
mmu-miR-877-5p, mmu-miR-675-3p, mmu-miR-327, mmu-miR-421-3p, mmu-miR-297b-3p, mmu-miR-130b-3p, mmu-miR-5122, mmu-miR-669j, mmu-miR-681, mmu-miR-3090-5p, mmu-miR-9-5p, mmu-miR-376a-3p, mmu-miR-216a-5p, mmu-miR-3059-5p, mmu-miR-187-3p, mmu-miR-92a-3p, mmu-miR-30d-5p, mmu-miR-1964-5p, mmu-miR-3102-3p, mmu-miR-804, mmu-miR-1941-5p, mmu-miR-883b-5p, mmu-miR-706, mmu-miR-23b-3p, mmu-miR-3086-5p,
mmu-miR-7042-5p, mmu-miR-878-3p, mmu-miR-3473c, mmu-miR-155-5p, mmu-miR-490-5p, mmu-miR-466m-3p, mmu-miR-592-5p, mmu-miR-344d-3p, mmu-let-7g-5p, mmu-miR-27a-3p, mmu-miR-320-3p, mmu-miR-96-3p, mmu-miR-429-3p, mmu-miR-666-3p, mmu-miR-1897-5p, mmu-miR-466e-3p, mmu-miR-99a-5p, mmu-miR-100-5p, mmu-miR-3109-3p, mmu-miR-466n-5p, mmu-miR-1936, mmu-miR-331-5p, mmu-miR-1839-3p, mmu-miR-499-5p, mmu-miR-129-1-3p,
mmu-miR-802-5p, mmu-miR-323-3p, mmu-miR-489-3p, mmu-miR-22-5p, mmu-miR-107-3p, mmu-miR-295-3p, mmu-miR-3962, mmu-miR-19b-3p, mmu-miR-542-3p, mmu-miR-3475-3p, mmu-miR-1843a-3p, mmu-miR-1190, mmu-miR-380-3p, mmu-miR-547-3p, mmu-miR-329-5p, mmu-miR-760-5p, mmu-miR-455-3p, mmu-miR-146b-5p, mmu-miR-486a-5p, mmu-miR-3108-5p, mmu-miR-135b-5p, mmu-miR-1928, mmu-miR-376b-3p, mmu-miR-467f, mmu-miR-152-3p,
mmu-miR-29b-1-5p, mmu-miR-33-5p, mmu-miR-669a-5p, mmu-miR-23a-3p, mmu-miR-664-3p, mmu-miR-667-3p, mmu-miR-669e-5p, mmu-miR-380-5p, mmu-miR-3078-5p, mmu-miR-367-3p, mmu-miR-291b-3p, mmu-miR-707, mmu-miR-214-3p, mmu-miR-215-5p, mmu-miR-5133, mmu-miR-3473d, mmu-miR-208a-5p, mmu-miR-5116, mmu-miR-144-3p, mmu-miR-302b-3p, mmu-miR-181b-5p, mmu-miR-24-3p, mmu-miR-3967, mmu-miR-467b-5p, mmu-miR-3968,
mmu-miR-195a-5p, mmu-let-7f-5p, mmu-miR-504-5p, mmu-miR-758-3p, mmu-miR-466f-3p, mmu-miR-432, mmu-miR-344f-3p, mmu-miR-465b-5p, mmu-miR-3062-5p, mmu-miR-3063-3p, mmu-miR-874-3p, mmu-miR-7026-3p, mmu-miR-5125, mmu-miR-511-5p, mmu-miR-330-5p, mmu-miR-335-5p, mmu-miR-301b-3p, mmu-miR-770-3p, mmu-miR-653-5p, mmu-miR-495-3p, mmu-miR-374c-5p, mmu-miR-383-5p, mmu-miR-223-3p, mmu-miR-297b-5p, mmu-miR-133a-3p,
mmu-miR-344b-3p, mmu-miR-670-5p, mmu-miR-207, mmu-miR-3093-5p, mmu-miR-1198-5p, mmu-miR-505-5p, mmu-miR-3106-5p, mmu-miR-344f-5p, mmu-miR-743a-3p, mmu-miR-337-3p, mmu-miR-539-5p, mmu-miR-3074-1-3p, mmu-miR-466g, mmu-miR-122-5p, mmu-miR-677-5p, mmu-miR-468-3p, mmu-miR-34a-3p, mmu-miR-466a-3p, mmu-miR-3067-5p, mmu-miR-3085-3p, mmu-miR-3074-5p, mmu-miR-30e-5p, mmu-miR-23a-5p, mmu-miR-3105-5p, mmu-miR-192-5p,
mmu-miR-3095-3p, mmu-miR-126a-3p, mmu-miR-218-5p, mmu-miR-412-3p, mmu-miR-7068-3p, mmu-miR-188-5p, mmu-miR-1931, mmu-miR-30b-5p, mmu-miR-669o-3p, mmu-miR-511-3p, mmu-miR-141-3p, mmu-miR-760-3p, mmu-miR-345-5p, mmu-miR-129-5p, mmu-miR-3083-5p, mmu-miR-1968-5p, mmu-miR-450b-5p, mmu-miR-32-5p, mmu-miR-669f-5p, mmu-miR-3061-3p, mmu-miR-128-3p, mmu-miR-1930-5p, mmu-miR-132-3p, mmu-miR-540-3p
